microRNA set: P02762 Pentose phosphate pathway
Species: Homo sapiens
Database: miEAA, miRWalk Pathways mature

microRNAs (24):
hsa-let-7b-5p, hsa-miR-181a-5p, hsa-miR-34a-5p, hsa-miR-296-3p, hsa-let-7e-5p, hsa-miR-193b-3p, hsa-miR-935, hsa-miR-15b-5p, hsa-miR-20a-3p, hsa-miR-1296-5p, hsa-miR-671-5p, hsa-miR-17-5p, hsa-miR-1180-3p, hsa-miR-331-3p, hsa-miR-149-5p, hsa-miR-1-3p, hsa-miR-1229-3p, hsa-miR-760, hsa-miR-92b-5p, hsa-miR-484, hsa-miR-346, hsa-miR-378a-5p, hsa-miR-92a-3p, hsa-miR-339-5p
